Gene set: MP_DECREASED_CIRCULATING_INTERLEUKIN_12B_LEVEL
Species: Mus musculus
Database: MSigDB 2026.2.Mm, Mammalian Phenotype Ontology
Description: reduction in the amount in the blood of the p40 cytokine subunit that is a component of both interleukin-12 and interleukin-23
Exact source: MP:0008648

Members (11):
AW112010 Ifit2 Il22 Irf5 Myd88 Nlrp3 Peli1 Siglech Ticam1 Trpm2 Unc93b1
